# tricellular tight junction

Organism: Homo sapiens
Source: Gene Ontology annotations
Aspect: cellular component
Evidence codes: IBA biological aspect of ancestor; IDA direct assay; IEA electronic annotation; ISS sequence or structural similarity

An specialized occluding junction where three epithelial cells meet. It is composed of a branching network of sealing strands that run perpendicularly to the bicellular tight junction at the point of contact between three epithelial cells in an epithelial sheet.

Genes annotated directly (4):
- ILDR1 (immunoglobulin like domain containing receptor 1): located in, ISS | part of, IEA
- LSR (lipolysis stimulated lipoprotein receptor): is active in, IBA | located in, ISS
- MARVELD2 (MARVEL domain containing 2): located in, IDA PMID:28661558; IEA
- SIPA1L3 (signal induced proliferation associated 1 like 3): located in, IDA PMID:26231217

Identifier: GO:0061689
Parent terms: is a tight junction
